# PICRIC ACID

Organism: Homo sapiens
Source: DSigDB
Evidence: text mining of abstracts

Genes named with it (1):
- TNF (tumor necrosis factor): PMID 19823892, 22546234, 21105581, 22214153, 22214153, 22035768
